# ICD10:C900

Organism: Homo sapiens
Source: DISEASES (Jensen lab), knowledge channel; confidence from 1 to 5

Genes annotated directly: confidence 5, MedlinePlus (9):
BRAF MAF AAMP IRF4 FCRL4 FGFR3 LIG4 PWWP3A CCND1
